Organism: Mus musculus
Source: Rat Genome Database disease ontology annotations
Evidence codes: IAGP association of genotype and phenotype; ISO sequence orthology

Genes annotated directly (1):
- Cxcr4 (C-X-C motif chemokine receptor 4): IAGP from MouseDO; ISO from OMIM; ISO from ClinVar PMID:12692554; 2 more

Disease: WHIM syndrome 1
An immunodeficiency disease that is characterized by neutropenia, hypogammaglobulinemia, and extensive human papillomavirus infection and that has material basis in heterozygous mutation in the CXCR4 gene on chromosome 2q22.
Identifier: DOID:0060591
Synonyms: CXCR4-RELATED CONDITION; warts, hypogammaglobulinemia, infections, and myelokathexis syndrome 1; WHIMS1
Parent terms: is a autosomal dominant disease; is a skin papilloma; is a WHIM Syndrome
